Doryteuthis pealeii: curated Gene Ontology annotations
Source: UniProt-GOA
Evidence codes: EXP inferred from experiment; IDA direct assay; IMP mutant phenotype; ISS sequence or structural similarity

cytochrome-c oxidase activity (molecular function, GO:0004129)
- COI (Cytochrome c oxidase subunit 1): enables, ISS

cytoplasm (cellular component, GO:0005737)
- C4N147 (Sodium/calcium exchanger regulatory protein 1): located in, EXP PMID:19168028

extracellular region (cellular component, GO:0005576)
- D2X5V5 (Beta-microseminoprotein): located in, EXP PMID:21315594

membrane (cellular component, GO:0016020)
- C4N147: located in, EXP PMID:24269200

mitochondrial inner membrane (cellular component, GO:0005743)
- COI: located in, ISS

clathrin coat assembly (biological process, GO:0048268)
- AP180 (ENTH domain-containing protein): involved in, IDA PMID:10575017; involved in, IDA PMID:12807910

neurotransmitter secretion (biological process, GO:0007269)
- AP180: involved in, IMP PMID:10575017

synaptic vesicle endocytosis (biological process, GO:0048488)
- AP180: involved in, IMP PMID:10575017
